Organism: Homo sapiens
Source: ChEA3 tissue library, cervix
Content: genes co-expressed with the factor in samples of this tissue

Co-expressed genes (300):
RTN4RL1 SNCG CTXN1 MRPL41 DLX3 ALKBH7 NKX2-1 FOXO6 CBFA2T3 RTN4R SGCA EFNA2 RP11-342M3.2 NKX2-8 ATP6V0C NICOL1 RP11-80H5.5 CPLX1 GATA5 CYB5R3 RPRM HPD EMC6 GJD3 ATOH8
SOX18 AL034550.1 GPX4 SDF2L1 LRFN1 LRRC26 CTD-2134P3.2 CTAG2 CHCHD10 MRPS34 NME4 CCDC107 OAF RP5-862P8.3 FOXL2 MLF2 KLF18 TMEM160 CTU1 GFY TLX3 RAB3IL1 HOXD4 NDUFB10 RPL36
AC003006.7 BARX1 FAM171A2 PAFAH1B3 S1PR5 TESK1 HSPB7 MMP15 RNASEK GADD45GIP1 PRR7 CYCSP6 HEY2 RTN4RL2 SYT7 MRPL23 ETV2 TSR3 CSAG1 FAM174C PVRIG2P CLPP WBP2 GPER1 INAFM1
ISM1 CSAG4 USP2 PAGE1 PLPPR2 GSTA3 LAGE3 AC129492.1 BPIFB4 INPP5J DNMT3L CCDC102A CBX8 CACNG3 RTL8C TRIR CH507-9B2.2 ZNF296 RP11-313M3.1 PIK3R2 DPM3 NRGN MPV17L2 SPATC1L GET3
LMAN2 POLR2L GRINA IGHVII-44-2 TFPT SDF4 POLRMTP1 RS1 CXXC1 CXXC5 MIF SLC25A22 HECTD3 NHLH1 DRD4 FZD2 RPS15 RAB5C REEP6 CBX4 MRPL4 LDB1 HOXD11 MRPL34 CALY
MON1A CCDC85B CLPTM1 INO80B TRIM6-TRIM34 RANBP3 AKT1S1 CTD-2410N18.5 DHRSX RP11-352E6.2 SERPINH1 COX5B EVI5L ISL2 WNT6 HRCT1 C19orf53 RAB11FIP3 IDH3G OTX1 JOSD2 IRX3 RTN2 BORCS6 ADAMTSL5
GAMT SELENOO ZNF428 MAGEB6 KREMEN2 PNKD SHANK3 EGLN1P1 RNF126 SOX12 ATP5F1D ECH1 RP5-1061H20.3 FGFRL1 RARG ERF FAM78A RP1-169K13.3 EXOSC4 ROR2 MAPK4 TLE5 NXPH4 FDXR ATN1
POLDIP3 SLC39A3 ORAI1 LYPD3 GSK3A ABCC11 AF277315.13 ROGDI RP1-179P9.3 IGSF8 AC112497.1 GDPD3 NR2F6 PFDN6 AC006011.4 MNX1 AC009336.19 LY6E C19orf81 CTD-2008P7.6 NAA38 RTL8A PDXP CRELD2 IRF2BP1
MCAT MAGEA12 BCL9 FAM234A PHOSPHO1 ZNF628 CTC-554D6.1 ZNF777 ENTPD2 AC009299.5 GIPC3 SPDYC PEMT HOMER3 ARHGDIA TRGV9 THAP8 POMGNT2 IQSEC2 CEBPD MRPS12 SLC25A1 DCXR CEBPA NHERF1
KEAP1 HCN2 CCDC116 RAB35 MAMLD1 CCDC124 CDKN2A NDUFAF3 ZNF579 CTD-3148I10.9 RHOV PHLDA2 CCNO C6orf136 SELENOM VASN STBD1 PHF23 NDUFA3 DLX2 MIR1199 FBXL15 ECEL1P2 CAMK2N2 ADAT3
TBCB AC104532.2 CLTB ZGLP1 MRPL12 RCN3 NINJ1 NRARP MYL11 STRN4 TPM2 PEX14 SSBP3 RP5-1052I5.2 METTL26 TLE2 PLIN4 SYCE3 FLYWCH2 CLIC3 RP5-874C20.8 SNRNP25 STUB1 PTMS FAM89B
SYNGR3 NR1H2 PPIB RP11-425L10.1 TUSC2 PDF ERG CCDC137 RHBDD2 CTD-2200P10.1 POLR2F CDR2L GIP SRIP3 YIF1B TXN2 RAB11B KCTD2 SHD BPIFA2 NKD2 RP11-529A4.4 IRX5 AP2S1 SMIM1

Transcription factor: PRRX2 (paired related homeobox 2)
